# Long-term potentiation

Organism: Homo sapiens
Source: miEAA, KEGG mature

microRNAs (1124):
hsa-let-7a-2-3p hsa-let-7a-5p hsa-let-7b-5p hsa-let-7c-3p hsa-let-7c-5p hsa-let-7e-5p hsa-let-7f-5p hsa-let-7g-3p hsa-let-7g-5p hsa-miR-1-3p hsa-miR-100-3p hsa-miR-100-5p hsa-miR-101-3p hsa-miR-103a-3p hsa-miR-106a-3p hsa-miR-106a-5p hsa-miR-106b-5p hsa-miR-10a-3p hsa-miR-10b-5p hsa-miR-1178-3p hsa-miR-1179 hsa-miR-1185-5p hsa-miR-1193 hsa-miR-1199-3p hsa-miR-1199-5p
hsa-miR-1200 hsa-miR-1207-5p hsa-miR-1208 hsa-miR-122-5p hsa-miR-1225-3p hsa-miR-1226-3p hsa-miR-1227-3p hsa-miR-1228-3p hsa-miR-122b-3p hsa-miR-122b-5p hsa-miR-1237-3p hsa-miR-1237-5p hsa-miR-1238-5p hsa-miR-124-3p hsa-miR-124-5p hsa-miR-1243 hsa-miR-1244 hsa-miR-1245a hsa-miR-1245b-3p hsa-miR-1245b-5p hsa-miR-1246 hsa-miR-1247-3p hsa-miR-1248 hsa-miR-1250-3p hsa-miR-1251-3p
hsa-miR-1251-5p hsa-miR-1252-3p hsa-miR-1253 hsa-miR-1255a hsa-miR-1255b-5p hsa-miR-125a-3p hsa-miR-125a-5p hsa-miR-125b-5p hsa-miR-126-3p hsa-miR-1261 hsa-miR-1264 hsa-miR-1265 hsa-miR-1266-5p hsa-miR-1268a hsa-miR-1268b hsa-miR-1272 hsa-miR-1275 hsa-miR-1276 hsa-miR-1277-5p hsa-miR-1279 hsa-miR-128-3p hsa-miR-1281 hsa-miR-1283 hsa-miR-1285-3p hsa-miR-129-5p
hsa-miR-1290 hsa-miR-1295b-5p hsa-miR-1296-3p hsa-miR-1296-5p hsa-miR-1297 hsa-miR-1298-3p hsa-miR-1301-3p hsa-miR-1301-5p hsa-miR-1303 hsa-miR-1304-3p hsa-miR-1304-5p hsa-miR-1305 hsa-miR-1307-3p hsa-miR-130a-3p hsa-miR-130b-3p hsa-miR-130b-5p hsa-miR-132-3p hsa-miR-1324 hsa-miR-133a-3p hsa-miR-134-5p hsa-miR-1343-5p hsa-miR-135a-3p hsa-miR-136-5p hsa-miR-139-5p hsa-miR-140-5p
hsa-miR-142-3p hsa-miR-142-5p hsa-miR-143-3p hsa-miR-143-5p hsa-miR-145-5p hsa-miR-1468-3p hsa-miR-1470 hsa-miR-148a-5p hsa-miR-148b-3p hsa-miR-149-3p hsa-miR-149-5p hsa-miR-150-5p hsa-miR-152-3p hsa-miR-1537-5p hsa-miR-154-3p hsa-miR-154-5p hsa-miR-155-5p hsa-miR-15a-5p hsa-miR-15b-5p hsa-miR-16-5p hsa-miR-17-3p hsa-miR-17-5p hsa-miR-181a-2-3p hsa-miR-181a-5p hsa-miR-181b-2-3p
hsa-miR-181b-3p hsa-miR-181b-5p hsa-miR-181c-5p hsa-miR-181d-5p hsa-miR-182-5p hsa-miR-1827 hsa-miR-183-5p hsa-miR-184 hsa-miR-185-3p hsa-miR-185-5p hsa-miR-186-3p hsa-miR-186-5p hsa-miR-187-3p hsa-miR-188-5p hsa-miR-18a-3p hsa-miR-18a-5p hsa-miR-18b-3p hsa-miR-18b-5p hsa-miR-1908-3p hsa-miR-1909-3p hsa-miR-190a-3p hsa-miR-190a-5p hsa-miR-190b-5p hsa-miR-191-5p hsa-miR-1911-5p
hsa-miR-1912-3p hsa-miR-1913 hsa-miR-1914-3p hsa-miR-1914-5p hsa-miR-1915-5p hsa-miR-192-3p hsa-miR-192-5p hsa-miR-193a-3p hsa-miR-193b-3p hsa-miR-193b-5p hsa-miR-194-5p hsa-miR-195-5p hsa-miR-196a-3p hsa-miR-196a-5p hsa-miR-196b-3p hsa-miR-196b-5p hsa-miR-197-3p hsa-miR-1972 hsa-miR-1976 hsa-miR-199a-3p hsa-miR-199a-5p hsa-miR-19a-3p hsa-miR-19a-5p hsa-miR-19b-1-5p hsa-miR-19b-2-5p
hsa-miR-19b-3p hsa-miR-200b-3p hsa-miR-200c-3p hsa-miR-203a-3p hsa-miR-203a-5p hsa-miR-204-3p hsa-miR-204-5p hsa-miR-206 hsa-miR-208a-3p hsa-miR-208a-5p hsa-miR-208b-3p hsa-miR-208b-5p hsa-miR-20a-5p hsa-miR-20b-5p hsa-miR-21-3p hsa-miR-21-5p hsa-miR-211-3p hsa-miR-211-5p hsa-miR-2110 hsa-miR-2113 hsa-miR-2116-3p hsa-miR-2117 hsa-miR-212-3p hsa-miR-214-3p hsa-miR-214-5p
hsa-miR-215-5p hsa-miR-216a-3p hsa-miR-216a-5p hsa-miR-216b-5p hsa-miR-217-5p hsa-miR-218-5p hsa-miR-219a-1-3p hsa-miR-219a-5p hsa-miR-219b-3p hsa-miR-22-3p hsa-miR-223-5p hsa-miR-224-5p hsa-miR-2276-3p hsa-miR-2277-3p hsa-miR-2278 hsa-miR-2355-5p hsa-miR-2392 hsa-miR-23b-3p hsa-miR-24-3p hsa-miR-2467-3p hsa-miR-25-3p hsa-miR-2681-5p hsa-miR-26a-5p hsa-miR-26b-5p hsa-miR-27a-3p
hsa-miR-27b-3p hsa-miR-28-5p hsa-miR-2909 hsa-miR-296-3p hsa-miR-297 hsa-miR-29a-3p hsa-miR-29a-5p hsa-miR-29b-3p hsa-miR-29c-3p hsa-miR-300 hsa-miR-301a-3p hsa-miR-301b-3p hsa-miR-302a-3p hsa-miR-302a-5p hsa-miR-302b-3p hsa-miR-302c-3p hsa-miR-302c-5p hsa-miR-302d-3p hsa-miR-302e hsa-miR-30a-3p hsa-miR-30a-5p hsa-miR-30b-5p hsa-miR-30c-5p hsa-miR-30d-3p hsa-miR-30d-5p
hsa-miR-30e-3p hsa-miR-30e-5p hsa-miR-3119 hsa-miR-3120-3p hsa-miR-3121-3p hsa-miR-3123 hsa-miR-3125 hsa-miR-3126-3p hsa-miR-3127-3p hsa-miR-3128 hsa-miR-3130-3p hsa-miR-3130-5p hsa-miR-3134 hsa-miR-3135b hsa-miR-3136-5p hsa-miR-3142 hsa-miR-3143 hsa-miR-3147 hsa-miR-3148 hsa-miR-3150a-3p hsa-miR-3150b-3p hsa-miR-3154 hsa-miR-3156-3p hsa-miR-3157-3p hsa-miR-3157-5p
hsa-miR-3160-5p hsa-miR-3162-5p hsa-miR-3163 hsa-miR-3167 hsa-miR-3170 hsa-miR-3173-3p hsa-miR-3175 hsa-miR-3180-5p hsa-miR-3183 hsa-miR-3184-3p hsa-miR-3184-5p hsa-miR-3185 hsa-miR-3187-5p hsa-miR-3189-5p hsa-miR-3190-3p hsa-miR-3192-5p hsa-miR-32-5p hsa-miR-320a-3p hsa-miR-320b hsa-miR-320c hsa-miR-320d hsa-miR-323a-3p hsa-miR-324-3p hsa-miR-324-5p hsa-miR-325
hsa-miR-326 hsa-miR-328-5p hsa-miR-329-3p hsa-miR-329-5p hsa-miR-330-5p hsa-miR-331-3p hsa-miR-331-5p hsa-miR-335-5p hsa-miR-337-3p hsa-miR-338-5p hsa-miR-33a-3p hsa-miR-33a-5p hsa-miR-340-3p hsa-miR-340-5p hsa-miR-342-3p hsa-miR-34a-5p hsa-miR-34b-3p hsa-miR-34c-5p hsa-miR-3605-5p hsa-miR-3606-3p hsa-miR-3609 hsa-miR-3613-3p hsa-miR-3614-3p hsa-miR-3614-5p hsa-miR-3616-3p
hsa-miR-3616-5p hsa-miR-3617-5p hsa-miR-362-3p hsa-miR-3622a-3p hsa-miR-3622b-3p hsa-miR-3622b-5p hsa-miR-363-3p hsa-miR-363-5p hsa-miR-3646 hsa-miR-3649 hsa-miR-3650 hsa-miR-3652 hsa-miR-3654 hsa-miR-3658 hsa-miR-3659 hsa-miR-365a-3p hsa-miR-3660 hsa-miR-3662 hsa-miR-3665 hsa-miR-3666 hsa-miR-3667-3p hsa-miR-367-3p hsa-miR-3671 hsa-miR-3672 hsa-miR-3674
hsa-miR-3679-5p hsa-miR-3680-3p hsa-miR-3681-3p hsa-miR-3682-5p hsa-miR-3686 hsa-miR-369-3p hsa-miR-3690 hsa-miR-3691-3p hsa-miR-3692-3p hsa-miR-3692-5p hsa-miR-370-3p hsa-miR-370-5p hsa-miR-371a-3p hsa-miR-371b-3p hsa-miR-371b-5p hsa-miR-372-3p hsa-miR-373-3p hsa-miR-373-5p hsa-miR-374a-5p hsa-miR-374b-5p hsa-miR-374c-5p hsa-miR-375-3p hsa-miR-376a-3p hsa-miR-377-5p hsa-miR-378a-3p
hsa-miR-378a-5p hsa-miR-378b hsa-miR-378c hsa-miR-378d hsa-miR-378e hsa-miR-378f hsa-miR-378g hsa-miR-378h hsa-miR-378i hsa-miR-379-3p hsa-miR-380-3p hsa-miR-381-3p hsa-miR-382-3p hsa-miR-382-5p hsa-miR-384 hsa-miR-3914 hsa-miR-3915 hsa-miR-3916 hsa-miR-3920 hsa-miR-3922-5p hsa-miR-3924 hsa-miR-3925-5p hsa-miR-3927-3p hsa-miR-3927-5p hsa-miR-3928-3p
hsa-miR-3936 hsa-miR-3938 hsa-miR-3941 hsa-miR-3945 hsa-miR-3978 hsa-miR-409-3p hsa-miR-411-3p hsa-miR-411-5p hsa-miR-412-3p hsa-miR-422a hsa-miR-423-3p hsa-miR-423-5p hsa-miR-424-5p hsa-miR-425-5p hsa-miR-4251 hsa-miR-4252 hsa-miR-4253 hsa-miR-4254 hsa-miR-4257 hsa-miR-4260 hsa-miR-4261 hsa-miR-4262 hsa-miR-4264 hsa-miR-4267 hsa-miR-4268
hsa-miR-4270 hsa-miR-4271 hsa-miR-4279 hsa-miR-4280 hsa-miR-4283 hsa-miR-4284 hsa-miR-4286 hsa-miR-4287 hsa-miR-429 hsa-miR-4290 hsa-miR-4291 hsa-miR-4292 hsa-miR-4295 hsa-miR-4297 hsa-miR-4300 hsa-miR-4301 hsa-miR-4303 hsa-miR-4304 hsa-miR-4306 hsa-miR-4310 hsa-miR-4311 hsa-miR-4314 hsa-miR-432-3p hsa-miR-4324 hsa-miR-4325
hsa-miR-4328 hsa-miR-433-3p hsa-miR-4420 hsa-miR-4425 hsa-miR-4428 hsa-miR-4429 hsa-miR-4430 hsa-miR-4433a-3p hsa-miR-4433b-3p hsa-miR-4438 hsa-miR-4439 hsa-miR-4441 hsa-miR-4447 hsa-miR-4453 hsa-miR-4455 hsa-miR-4465 hsa-miR-4467 hsa-miR-4468 hsa-miR-4469 hsa-miR-4470 hsa-miR-4471 hsa-miR-4472 hsa-miR-4473 hsa-miR-448 hsa-miR-4480
hsa-miR-4481 hsa-miR-4482-5p hsa-miR-4486 hsa-miR-4487 hsa-miR-4488 hsa-miR-4489 hsa-miR-4490 hsa-miR-4492 hsa-miR-4495 hsa-miR-4496 hsa-miR-4498 hsa-miR-449a hsa-miR-449b-3p hsa-miR-4503 hsa-miR-4505 hsa-miR-4509 hsa-miR-450a-2-3p hsa-miR-450b-3p hsa-miR-450b-5p hsa-miR-4511 hsa-miR-4514 hsa-miR-4517 hsa-miR-4518 hsa-miR-451a hsa-miR-451b
hsa-miR-452-3p hsa-miR-452-5p hsa-miR-4524a-3p hsa-miR-4525 hsa-miR-4526 hsa-miR-4530 hsa-miR-4534 hsa-miR-4537 hsa-miR-4538 hsa-miR-4539 hsa-miR-454-3p hsa-miR-454-5p hsa-miR-4632-3p hsa-miR-4635 hsa-miR-4638-3p hsa-miR-4638-5p hsa-miR-4639-3p hsa-miR-4639-5p hsa-miR-4641 hsa-miR-4643 hsa-miR-4644 hsa-miR-4646-5p hsa-miR-4649-5p hsa-miR-4650-5p hsa-miR-4654
hsa-miR-4659a-3p hsa-miR-4659a-5p hsa-miR-4659b-3p hsa-miR-4659b-5p hsa-miR-466 hsa-miR-4660 hsa-miR-4662a-3p hsa-miR-4665-5p hsa-miR-4666b hsa-miR-4667-3p hsa-miR-4668-3p hsa-miR-4668-5p hsa-miR-4670-5p hsa-miR-4671-3p hsa-miR-4672 hsa-miR-4675 hsa-miR-4678 hsa-miR-4684-5p hsa-miR-4685-3p hsa-miR-4686 hsa-miR-4687-3p hsa-miR-4688 hsa-miR-4689 hsa-miR-4691-3p hsa-miR-4691-5p
hsa-miR-4692 hsa-miR-4693-3p hsa-miR-4695-3p hsa-miR-4695-5p hsa-miR-4696 hsa-miR-4697-5p hsa-miR-4698 hsa-miR-4699-3p hsa-miR-4699-5p hsa-miR-4703-3p hsa-miR-4704-5p hsa-miR-4707-5p hsa-miR-4708-5p hsa-miR-4709-3p hsa-miR-4710 hsa-miR-4711-5p hsa-miR-4712-5p hsa-miR-4713-3p hsa-miR-4713-5p hsa-miR-4714-3p hsa-miR-4716-3p hsa-miR-4718 hsa-miR-4719 hsa-miR-4722-3p hsa-miR-4722-5p
hsa-miR-4723-3p hsa-miR-4723-5p hsa-miR-4724-3p hsa-miR-4724-5p hsa-miR-4725-3p hsa-miR-4728-5p hsa-miR-4729 hsa-miR-4731-5p hsa-miR-4732-5p hsa-miR-4733-3p hsa-miR-4733-5p hsa-miR-4735-3p hsa-miR-4736 hsa-miR-4741 hsa-miR-4742-3p hsa-miR-4744 hsa-miR-4745-5p hsa-miR-4746-5p hsa-miR-4753-3p hsa-miR-4755-3p hsa-miR-4755-5p hsa-miR-4758-3p hsa-miR-4758-5p hsa-miR-4760-3p hsa-miR-4761-3p
hsa-miR-4761-5p hsa-miR-4762-3p hsa-miR-4762-5p hsa-miR-4763-3p hsa-miR-4765 hsa-miR-4766-5p hsa-miR-4768-3p hsa-miR-4768-5p hsa-miR-4769-3p hsa-miR-4769-5p hsa-miR-4770 hsa-miR-4772-3p hsa-miR-4773 hsa-miR-4774-5p hsa-miR-4775 hsa-miR-4776-3p hsa-miR-4777-5p hsa-miR-4778-3p hsa-miR-4778-5p hsa-miR-4779 hsa-miR-4780 hsa-miR-4783-5p hsa-miR-4784 hsa-miR-4789-3p hsa-miR-4793-5p
hsa-miR-4795-5p hsa-miR-4796-3p hsa-miR-4797-3p hsa-miR-4799-5p hsa-miR-4802-3p hsa-miR-4803 hsa-miR-483-3p hsa-miR-483-5p hsa-miR-484 hsa-miR-486-3p hsa-miR-487a-3p hsa-miR-487b-3p hsa-miR-488-5p hsa-miR-490-5p hsa-miR-492 hsa-miR-493-3p hsa-miR-493-5p hsa-miR-494-3p hsa-miR-495-5p hsa-miR-497-3p hsa-miR-497-5p hsa-miR-498-5p hsa-miR-4999-5p hsa-miR-499a-3p hsa-miR-499b-3p
hsa-miR-5000-5p hsa-miR-5001-5p hsa-miR-5003-5p hsa-miR-5006-3p hsa-miR-5006-5p hsa-miR-500a-5p hsa-miR-501-3p hsa-miR-501-5p hsa-miR-5010-3p hsa-miR-5010-5p hsa-miR-5011-5p hsa-miR-502-3p hsa-miR-502-5p hsa-miR-503-5p hsa-miR-504-3p hsa-miR-505-3p hsa-miR-505-5p hsa-miR-507 hsa-miR-5088-3p hsa-miR-5093 hsa-miR-510-3p hsa-miR-510-5p hsa-miR-511-3p hsa-miR-512-3p hsa-miR-513a-3p
hsa-miR-513a-5p hsa-miR-513b-5p hsa-miR-513c-3p hsa-miR-514a-5p hsa-miR-515-5p hsa-miR-517-5p hsa-miR-5187-5p hsa-miR-5189-3p hsa-miR-5189-5p hsa-miR-518a-3p hsa-miR-518b hsa-miR-518c-3p hsa-miR-518d-3p hsa-miR-518d-5p hsa-miR-518e-5p hsa-miR-518f-3p hsa-miR-518f-5p hsa-miR-5190 hsa-miR-5192 hsa-miR-5193 hsa-miR-5194 hsa-miR-5195-3p hsa-miR-5196-3p hsa-miR-5197-3p hsa-miR-519a-3p
hsa-miR-519a-5p hsa-miR-519b-3p hsa-miR-519b-5p hsa-miR-519c-3p hsa-miR-519c-5p hsa-miR-519d-3p hsa-miR-519d-5p hsa-miR-519e-5p hsa-miR-520a-3p hsa-miR-520a-5p hsa-miR-520b-3p hsa-miR-520c-3p hsa-miR-520c-5p hsa-miR-520d-3p hsa-miR-520e-3p hsa-miR-520f-3p hsa-miR-520f-5p hsa-miR-520g-5p hsa-miR-522-5p hsa-miR-523-5p hsa-miR-525-5p hsa-miR-526a-5p hsa-miR-526b-3p hsa-miR-526b-5p hsa-miR-532-3p
hsa-miR-539-5p hsa-miR-541-3p hsa-miR-542-5p hsa-miR-543 hsa-miR-544b hsa-miR-548a-3p hsa-miR-548a-5p hsa-miR-548aa hsa-miR-548ab hsa-miR-548ac hsa-miR-548ad-5p hsa-miR-548ae-3p hsa-miR-548ae-5p hsa-miR-548ag hsa-miR-548ah-3p hsa-miR-548ah-5p hsa-miR-548ai hsa-miR-548aj-3p hsa-miR-548aj-5p hsa-miR-548ak hsa-miR-548am-3p hsa-miR-548am-5p hsa-miR-548an hsa-miR-548ap-3p hsa-miR-548ap-5p
hsa-miR-548aq-3p hsa-miR-548aq-5p hsa-miR-548ar-3p hsa-miR-548ar-5p hsa-miR-548as-3p hsa-miR-548as-5p hsa-miR-548at-3p hsa-miR-548au-5p hsa-miR-548av-5p hsa-miR-548aw hsa-miR-548ay-3p hsa-miR-548ay-5p hsa-miR-548az-3p hsa-miR-548b-3p hsa-miR-548b-5p hsa-miR-548ba hsa-miR-548bb-3p hsa-miR-548bb-5p hsa-miR-548c-3p hsa-miR-548c-5p hsa-miR-548d-3p hsa-miR-548d-5p hsa-miR-548e-3p hsa-miR-548e-5p hsa-miR-548f-3p
hsa-miR-548f-5p hsa-miR-548g-5p hsa-miR-548h-3p hsa-miR-548h-5p hsa-miR-548i hsa-miR-548j-3p hsa-miR-548j-5p hsa-miR-548k hsa-miR-548l hsa-miR-548n hsa-miR-548o-5p hsa-miR-548t-3p hsa-miR-548u hsa-miR-548w hsa-miR-548x-3p hsa-miR-548x-5p hsa-miR-548y hsa-miR-548z hsa-miR-550a-3p hsa-miR-550b-2-5p hsa-miR-551b-5p hsa-miR-555 hsa-miR-557 hsa-miR-5571-5p hsa-miR-5579-3p
hsa-miR-5580-3p hsa-miR-5581-5p hsa-miR-5582-3p hsa-miR-5584-5p hsa-miR-5585-3p hsa-miR-5586-3p hsa-miR-5587-3p hsa-miR-5589-3p hsa-miR-5589-5p hsa-miR-559 hsa-miR-5590-3p hsa-miR-5590-5p hsa-miR-5591-5p hsa-miR-564 hsa-miR-567 hsa-miR-5680 hsa-miR-5681b hsa-miR-5682 hsa-miR-5683 hsa-miR-5684 hsa-miR-5692a hsa-miR-5692b hsa-miR-5692c hsa-miR-5693 hsa-miR-5696
hsa-miR-5698 hsa-miR-5699-5p hsa-miR-570-3p hsa-miR-570-5p hsa-miR-5700 hsa-miR-571 hsa-miR-573 hsa-miR-574-3p hsa-miR-574-5p hsa-miR-578 hsa-miR-5787 hsa-miR-579-3p hsa-miR-580-3p hsa-miR-582-3p hsa-miR-582-5p hsa-miR-583 hsa-miR-584-5p hsa-miR-585-3p hsa-miR-585-5p hsa-miR-586 hsa-miR-589-3p hsa-miR-590-3p hsa-miR-595 hsa-miR-598-3p hsa-miR-601
hsa-miR-603 hsa-miR-607 hsa-miR-6074 hsa-miR-6077 hsa-miR-6079 hsa-miR-6085 hsa-miR-6086 hsa-miR-6088 hsa-miR-612 hsa-miR-6124 hsa-miR-613 hsa-miR-615-3p hsa-miR-616-5p hsa-miR-6165 hsa-miR-619-3p hsa-miR-619-5p hsa-miR-622 hsa-miR-623 hsa-miR-624-5p hsa-miR-625-5p hsa-miR-627-3p hsa-miR-628-3p hsa-miR-629-3p hsa-miR-634 hsa-miR-636
hsa-miR-638 hsa-miR-641 hsa-miR-642a-3p hsa-miR-642a-5p hsa-miR-642b-3p hsa-miR-642b-5p hsa-miR-647 hsa-miR-648 hsa-miR-6499-3p hsa-miR-6502-3p hsa-miR-6502-5p hsa-miR-6504-3p hsa-miR-6505-5p hsa-miR-6506-5p hsa-miR-6507-3p hsa-miR-6507-5p hsa-miR-6509-3p hsa-miR-6509-5p hsa-miR-651-3p hsa-miR-6512-3p hsa-miR-6512-5p hsa-miR-6514-3p hsa-miR-6515-3p hsa-miR-6516-3p hsa-miR-653-5p
hsa-miR-654-5p hsa-miR-655-3p hsa-miR-655-5p hsa-miR-656-3p hsa-miR-657 hsa-miR-660-3p hsa-miR-663a hsa-miR-664a-3p hsa-miR-664b-3p hsa-miR-668-3p hsa-miR-670-3p hsa-miR-671-5p hsa-miR-6715a-3p hsa-miR-6716-5p hsa-miR-6720-5p hsa-miR-6721-5p hsa-miR-6722-3p hsa-miR-6726-5p hsa-miR-6727-3p hsa-miR-6728-5p hsa-miR-6729-3p hsa-miR-6729-5p hsa-miR-6732-5p hsa-miR-6734-3p hsa-miR-6734-5p
hsa-miR-6736-3p hsa-miR-6738-5p hsa-miR-6741-3p hsa-miR-6743-5p hsa-miR-6745 hsa-miR-6747-3p hsa-miR-6747-5p hsa-miR-6749-3p hsa-miR-6750-5p hsa-miR-6751-3p hsa-miR-6752-3p hsa-miR-6752-5p hsa-miR-6754-3p hsa-miR-6754-5p hsa-miR-6755-5p hsa-miR-6756-3p hsa-miR-6756-5p hsa-miR-6758-3p hsa-miR-6758-5p hsa-miR-6760-3p hsa-miR-6763-3p hsa-miR-6763-5p hsa-miR-6765-5p hsa-miR-6766-5p hsa-miR-6768-5p
hsa-miR-6769a-3p hsa-miR-6769b-3p hsa-miR-6770-3p hsa-miR-6770-5p hsa-miR-6771-3p hsa-miR-6773-3p hsa-miR-6777-3p hsa-miR-6778-5p hsa-miR-6780a-3p hsa-miR-6780b-3p hsa-miR-6780b-5p hsa-miR-6782-3p hsa-miR-6785-5p hsa-miR-6786-3p hsa-miR-6786-5p hsa-miR-6789-3p hsa-miR-6789-5p hsa-miR-6791-3p hsa-miR-6791-5p hsa-miR-6792-3p hsa-miR-6792-5p hsa-miR-6794-5p hsa-miR-6795-3p hsa-miR-6795-5p hsa-miR-6798-5p
hsa-miR-6800-3p hsa-miR-6804-5p hsa-miR-6806-5p hsa-miR-6807-5p hsa-miR-6808-3p hsa-miR-6808-5p hsa-miR-6809-3p hsa-miR-6810-5p hsa-miR-6811-3p hsa-miR-6813-5p hsa-miR-6815-3p hsa-miR-6817-3p hsa-miR-6818-5p hsa-miR-6821-5p hsa-miR-6822-5p hsa-miR-6825-5p hsa-miR-6827-3p hsa-miR-6827-5p hsa-miR-6828-5p hsa-miR-6829-3p hsa-miR-6831-5p hsa-miR-6832-3p hsa-miR-6832-5p hsa-miR-6833-3p hsa-miR-6833-5p
hsa-miR-6835-5p hsa-miR-6837-3p hsa-miR-6840-3p hsa-miR-6841-3p hsa-miR-6841-5p hsa-miR-6842-3p hsa-miR-6842-5p hsa-miR-6845-3p hsa-miR-6846-3p hsa-miR-6846-5p hsa-miR-6847-3p hsa-miR-6848-5p hsa-miR-6849-3p hsa-miR-6851-3p hsa-miR-6853-5p hsa-miR-6855-5p hsa-miR-6856-5p hsa-miR-6857-5p hsa-miR-6858-3p hsa-miR-6858-5p hsa-miR-6859-3p hsa-miR-6859-5p hsa-miR-6860 hsa-miR-6862-5p hsa-miR-6864-3p
hsa-miR-6866-3p hsa-miR-6866-5p hsa-miR-6867-3p hsa-miR-6867-5p hsa-miR-6868-3p hsa-miR-6869-5p hsa-miR-6870-5p hsa-miR-6871-3p hsa-miR-6873-3p hsa-miR-6873-5p hsa-miR-6875-3p hsa-miR-6881-3p hsa-miR-6882-5p hsa-miR-6883-3p hsa-miR-6883-5p hsa-miR-6885-3p hsa-miR-6885-5p hsa-miR-6887-3p hsa-miR-6887-5p hsa-miR-6888-5p hsa-miR-6890-3p hsa-miR-6891-5p hsa-miR-6893-3p hsa-miR-6893-5p hsa-miR-6894-5p
hsa-miR-7-1-3p hsa-miR-7-5p hsa-miR-7106-5p hsa-miR-7109-3p hsa-miR-7109-5p hsa-miR-7110-3p hsa-miR-7110-5p hsa-miR-7111-3p hsa-miR-7111-5p hsa-miR-7112-3p hsa-miR-7113-3p hsa-miR-7114-5p hsa-miR-7155-5p hsa-miR-7157-5p hsa-miR-7158-3p hsa-miR-7161-5p hsa-miR-744-5p hsa-miR-7515 hsa-miR-758-3p hsa-miR-759 hsa-miR-762 hsa-miR-765 hsa-miR-766-3p hsa-miR-767-5p hsa-miR-769-3p
hsa-miR-769-5p hsa-miR-770-5p hsa-miR-7851-3p hsa-miR-7856-5p hsa-miR-7973 hsa-miR-7974 hsa-miR-7977 hsa-miR-802 hsa-miR-8054 hsa-miR-8055 hsa-miR-8059 hsa-miR-8062 hsa-miR-8068 hsa-miR-8075 hsa-miR-8079 hsa-miR-8082 hsa-miR-8485 hsa-miR-873-3p hsa-miR-873-5p hsa-miR-875-3p hsa-miR-876-5p hsa-miR-877-3p hsa-miR-877-5p hsa-miR-889-3p hsa-miR-889-5p
hsa-miR-890 hsa-miR-891b hsa-miR-892b hsa-miR-9-3p hsa-miR-9-5p hsa-miR-920 hsa-miR-922 hsa-miR-92a-2-5p hsa-miR-92a-3p hsa-miR-92b-3p hsa-miR-93-3p hsa-miR-93-5p hsa-miR-935 hsa-miR-939-5p hsa-miR-940 hsa-miR-942-5p hsa-miR-943 hsa-miR-944 hsa-miR-9500 hsa-miR-96-5p hsa-miR-98-3p hsa-miR-98-5p hsa-miR-99a-5p hsa-miR-99b-5p
